Organism: Candida albicans SC5314
Source: Gene Ontology annotations
Aspect: biological process
Evidence codes: IBA biological aspect of ancestor; IEA electronic annotation

Genes annotated directly (1):
- CAALFM_C603380WA (uncharacterized protein): acts upstream of or within, IEA | involved in, IBA

GO term: 3'-UTR-mediated mRNA stabilization
An mRNA stabilization process in which one or more RNA-binding proteins associate with the 3'-untranslated region (UTR) of an mRNA.
Identifier: GO:0070935
Synonyms: 3'-untranslated region-mediated mRNA stabilization
Parent terms: is a mRNA stabilization
